Organism: Mus musculus
Source: RegNetwork

Targets (7):
- Ldb2 (LIM domain binding 2)
- Zfp24 (zinc finger protein 24)
- Ldb1 (LIM domain binding 1)
- Lmx1b (LIM homeobox transcription factor 1 beta)
- Anks3 (ankyrin repeat and sterile alpha motif domain containing 3)
- Lhx9 (LIM homeobox protein 9)
- Isl2 (insulin related protein 2 (islet 2))

Regulator: Zfp446 (zinc finger protein 446)
